microRNA set: ABC-type transporter activity (GO:0140359)
Species: Mus musculus
Database: miEAA, GO Annotations indirect mature

microRNAs (1):
- mmu-let-7b-5p
